GO term: symbiont intracellular protein transport in host
Species: Arabidopsis thaliana
Database: Gene Ontology annotations
Description: The directed movement of a symbiont's proteins within a cell of the host organism. The host is defined as the larger of the organisms involved in a symbiotic interaction.
Identifier: GO:0030581
Synonyms: host cell protein transport; intracellular protein transport in host
Parent terms: is a protein transport; is a biological process involved in interaction with host
Child terms with annotated genes: intracellular transport of viral protein in host cell (1)
Aspect: biological process
Evidence codes: IPI physical interaction

Genes annotated directly (1):
- IMPA-4 (importin alpha isoform 4): acts upstream of or within, IPI with UniProtKB:P0A3W8 PMID:18836040

Further genes annotated to more specific terms (1):
RH8
